Compound: CHEMBL1993941
Species: Homo sapiens
Database: DSigDB
Evidence: kinase inhibitor profiling, Roche panel

Targets (9):
- ABL1 (ABL proto-oncogene 1, non-receptor tyrosine kinase): Ki 1.25893 nM
- AURKA (aurora kinase A): Ki 6.30957 nM
- BLK (BLK proto-oncogene, Src family tyrosine kinase): Ki 12.5893 nM
- CSF1R (colony stimulating factor 1 receptor): Ki 3.16228 nM
- FLT1 (fms related receptor tyrosine kinase 1): Ki 0.398107 nM
- KDR (kinase insert domain receptor): Ki 3.98107 nM
- KIT (KIT proto-oncogene, receptor tyrosine kinase): Ki 5.01187 nM
- LYN (LYN proto-oncogene, Src family tyrosine kinase): Ki 7.94328 nM
- NTRK3 (neurotrophic receptor tyrosine kinase 3): Ki 3.16228 nM
